# Pax5 (paired box 5) (part 2 of 6)

Organism: Mus musculus
Source: UniBind robust binding sites
Method: ChIP-seq peaks with a well-placed motif match, within 1000 bases of a transcription start site; from most of the collection's experiments

Genes with a site, most supported first, continued:
Dcp1b, Adipor2, Atp6v1e1, Usp18, Apobec1, Gm5112, Vmn2r27, Ptpn6, Gm20531, Nop2, Iffo1, Tigar, Etv6, Gpr19, 2810454H06Rik, Pyroxd1, Recql, Golt1b, C2cd5, Bcat1, Caprin2, ENSMUSG00000085355, Leng9, Kmt5c, Rpl28,
Zfp524, Fiz1, Gm44973, Zfp78, Zfp28, Gm20715, Zfp110, Zfp128, Chmp2a, Napa, Kptn, Zc3h4, Tmem160, Pnma8b, ENSMUSG00000108807, Dmpk, Qpctl, Snrpd2, Fosb, Polr1g, Gm23099, Ppp1r37, Gm16174, Zfp61, Smg9,
Irgc, Cadm4, Cd79a, Pou2f2, Dmac2, B9d2, Ccdc97, Egln2, Sptbn4, Blvrb, Sertad3, Prx, Fbl, ENSMUSG00000109015, Zfp36, Samd4b, Hnrnpl, Map4k1, Eif3k, Catsperg1, Yif1b, Spint2, Zfp14, Cox7a1, Tbcb,
Polr2i, Alkbh6, Lsr, Fam187b, Gm12758, ENSMUSG00000086526, Cebpg, ENSMUSG00000108333, Ankrd27, Rgs9bp, Ccne1, Plekhf1, Zfp719, Pold1, Pnkp, Ap2a1, Scaf1, Prr12, Rpl13a, Nucb1, Sphk2, Rpl18, Odad1, Gtf2h1, Hps5,
Ldha, Tmem86a, Gm45474, Gm2788, Mtmr10, Gm45212, Chsy1, Gm18988, Lrrc28, Gm44686, Gm21057, Cib1, Gdpgp1, Iqgap1, Sec11a, Gm44899, Whamm, Gm45845, Gm45014, Zfand6, 2610206C17Rik, Picalm, 2310010J17Rik, Tmem126b, Ddias,
Prcp, Acer3, Rps3, Snord15a, Pold3, Ucp2, Atg16l2, ENSMUSG00000110195, Clpb, Apbb1, Rrp8, Ilk, Rpl27a, Tmem9b, 4930431P19Rik, Wee1, Ampd3, B430319F04Rik, Rnf141, Ctr9, Eif4g2, Zbed5-ps, Gm45355, Btbd10, Far1,
Cyp2r1, 1110004F10Rik, ENSMUSG00000087621, Gde1, Eef2k, Rbbp6, ENSMUSG00000108452, Kdm8, Il4ra, Katnip, Gtf3c1, Tufm, Coro1a, Cdipt, Cdiptos, Maz, Fbrs, Rnf40, Cfap119, Fus, Inpp5f, Nsmce4a, Acadsb, Ikzf5, Ptpre,
Glrx3, Stk32c, Inpp5a, Gm16201, Echs1, Bet1l, Ric8a, Rnh1, Rassf7, Cd151, Tollip, Nadsyn1, Dhcr7, Insr, Trappc5, Gm45231, Map2k7, Gm49320, Cers4, Lig4, Arhgef7, Cul4a, Pcid2, Erich1, ENSMUSG00000074461,
Gpat4, ENSMUSG00000103925, Adam9, Tm2d2, Tacc1, Ddhd2, Gm17484, Lsm1, Bag4, Rnf170, Hook3, Gm45692, Thap1, Zfp703, Plpbp, ENSMUSG00000091154, Mak16, Gtf2e2, ENSMUSG00000049476, Dctn6, Ufsp2, Cfap96, Cfap97, Acsl1, ENSMUSG00000086190,
Ing2, ENSMUSG00000074357, Aga, Gm25661, Gatad2a, Rex1bd, Kxd1, Isyna1, Jund, Ifi30, ENSMUSG00000110575, Myo9b, Haus8, Ocel1, ENSMUSG00000110685, Tpm4, Med26, Tmem38a, Tom1, Gm45822, Tmem184c, Slc10a7, Rbmxl1, Otud4, Anapc10,
Abce1, Smarca5, Usp38, Gm18212, Tecr, Dnajb1, Ddx39a, D8Ertd738e, Mri1, Trmt1, Farsa, Rnaseh2a, Brd7, Aktip, Nlrc5, ENSMUSG00000097194, Katnb1, Usb1, Zfp319, Gins3, Terb1, ENSMUSG00000099465, Nol3, Matcap1, ENSMUSG00000110611,
Carmil2, Slc7a6os, Prmt7, Ist1, Ap1g1, Vac14, Ddx19b, Glg1, Adat1, Gan, Cmip, Crispld2, Zdhhc7, A130014A01Rik, 6430548M08Rik, Gins2, ENSMUSG00000097773, Fendrr, Fbxo31, Zfpm1, Cdt1, ENSMUSG00000064450, ENSMUSG00000097637, Tcf25, Taf5l,
ENSMUSG00000110482, Egln1, Tsnax, Irf2bp2, Alkbh8, Birc2, Mtmr2, Fam76b, Sesn3, Med17, Zfp426, Zfp846, Ppan, Mrpl4, Raver1, ENSMUSG00000086016, ENSMUSG00000111497, Keap1, Atg4d, Kri1, Slc44a2, Tmed1, AB124611, Yipf2, Timm29,
Smarca4, Ldlr, ENSMUSG00000097155, Kank2, Prkcsh, Odad3, Zfp810, Matcap2, Zbtb44, ENSMUSG00000111673, Srpra, Foxred1, Ddx25, Pus3, Gm5617, Rbm7, Zw10, ENSMUSG00000105991, Pts, Gm47077, Pih1d2, Nkapd1, Dlat, Acat1, Skic8,
Etfa, Scaper, Gm7435, Peak1, Scamp2, Csk, Adpgk, Glce, Mir5133, ENSMUSG00000094201, Aagab, Iqch, Rpl4, Zwilch, Parp16, Clpx, Pdcd7, Trip4, Ppib, Aph1b, Tpm1, Myo1e, Mindy2, Polr2m, Tcf12,
Rfx7, 4930509E16Rik, Lrrc1, ENSMUSG00000099094, Cdc50a, 4930429F24Rik, Mei4, Tent5a, Ibtk, ENSMUSG00000103715, Tmed3, Slc9a9, U2surp, Gm28424, Pcolce2, Gm16127, Gk5, Spsb4, Cep70, Gm38327, Nck1, Pccb, Msl2, Cep63, Anapc13,
Nphp3, Gm33054, Aste1, Nek11, Tlr9, Parp3, Rrp9, Dcaf1, Manf, ENSMUSG00000090207, ENSMUSG00000102300, Ip6k1, 4930535L15Rik, Qrich1, Arih2, Nckipsd, Elp6, Gm42638, Glb1, Tmppe, Cnot10, ENSMUSG00000052724, Stt3b, Gm48038, Azi2,
Cmc1, Gm17399, Xylb, Csrnp1, ENSMUSG00000111639, Ulk4, ENSMUSG00000110863, Nktr, Otud5, Suv39h1, Fundc1, Kdm6a, Upf3b, Ikbkg, Fam3a, Klhl15, Chmp1b2, Tent5d, Rpl36a, ENSMUSG00000081938, Usp51, Bclaf3, Phka2, Txlng, Hccs,
Gm15246, Mrpl15, Lypla1, Gm37988, ENSMUSG00000097797, Rrs1, Mybl1, Snhg6, Cspp1, Tram1, Lactb2, Ube2w, Gm38342, Tram2, Phf3, Plekhb2, Hs6st1, Arid5a, Gm37909, Cnnm3, Ankrd39, Sema4c, Rev1, Tbc1d8, Rnf149,
Map4k4, Tgfbrap1, Nck2, ENSMUSG00000101395, Tex30, Wdr75, Gls, Nemp2, Hibch, Stk17b, Hecw2, Gtf3c3, Hspd1, Hspe1, Plcl1, Spats2l, Kctd18, Ppil3, Nif3l1, Casp8, Als2, Sumo1, Nop58, Bmpr2, Fam117b,
Cyp20a1, Raph1, Eef1b2, Ndufs1, ENSMUSG00000098850, Idh1, Pikfyve, Atic, Tmbim1, Ttll4, Cnppd1, Retreg2, Acsl3, Utp14b, Ap1s3, Wdfy1, Ccdc195, Dock10, Gm29097, Eif4e2, Atg16l1, Usp40, Arl4c, Lrrfip1, Erfe,
ENSMUSG00000101522, Ndufa10, Cops9, Rnpepl1, 5033417F24Rik, Thap4, Atg4b, Ing5, Gal3st2c, Fam174a, Bcl2, Dsel, Ralb, Gm27184, Tmem185b, Epb41l5, ENSMUSG00000101224, Ccdc93, Actr3, Slc35f5, Rassf5, Ctse, Elk4, Dstyk, Snrpe,
Btg2, Tmem183a, Adipor1, Gm37759, Nr5a2, Zbtb41, Aspm, Cdc73, Glrx2, Uchl5, Ro60, Gm29170, Tpr, Odr4, 2810414N06Rik, Tsen15, Smg7, Glul, Acbd6, Tdrd5, ENSMUSG00000103705, Fam20b, Cop1, Rc3h1, Zbtb37,
Gas5, Gm26224, Gm22489, Cenpl, Dars2, Prdx6, Suco, Scyl3, Tiprl, Mpc2, Dcaf6, Mpzl1, Creg1, Tada1, Uck2, Ufc1, Dedd, Alyref2, ENSMUSG00000091993, ENSMUSG00000094668, Ly9, Dcaf8, Fh1, Exo1, Gm26801,
Cox20, ENSMUSG00000086350, Drc8, Sccpdh, Itpkb, ENSMUSG00000055676, Parp1, Lin9, Acbd3, H3f3a, H3f3aos, ENSMUSG00000054135, Lbr, Mia3, Taf1a, Dusp10, 1700056E22Rik, Mtarc2, Lyplal1, Atf3, 1700034H15Rik, Sertad4, Gm16897, Cd46, Cr2,
Plekhg1, Akap12, Zbtb2, Esr1, Ulbp1, Lrp11, Ginm1, Tab2, Fbxo30, ENSMUSG00000097007, Phactr2, Heca, ENSMUSG00000091367, Reps1, Olig3, Myb, Aldh8a1, Sgk1, Tbpl1, LOC139637970, Enpp1, Epb41l2, Rnf146, Gm30698, Hey2,
Tspyl1, Hdac2, Fyn, Slc60a2b, ENSMUSG00000097890, Slc16a10, Rpf2, Gtf3c6, Amd1, ENSMUSG00000038491, Smpd2, Ppil6, Cep57l1, Sesn1, Ostm1, Sec63, Bend3, Hace1, Nus1, Gm20597, Asf1a, Psap, Slc29a3, Eif4ebp2, Sar1a,
ENSMUSG00000112581, Tysnd1, Hk1, Hk1os, Srgn, Ddx21, Gm47257, Ccar1, Rufy2, Herc4, Nrbf2, Ado, Ipmk, Gnaz, Rab36, Snrpd3, Gucd1, Cabin1, Dip2a, Mcm3ap, Ybey, Slc19a1, Slx9, Pttg1ip, Ube2g2,
Cfap410, Pfkl, Gatd3a, Trappc10, Tpgs1, Cdc34, Bsg, Gm25794, Polrmt, Wdr18, Abca7, Arhgap45, Gpx4, Atp5f1d, Pwwp3a, Dazap1, Gm15124, Gm15123, ENSMUSG00000089228, Klf16, Abhd17a, Gm29093, Adat3, Scamp4, Btbd2,
Dot1l, Sf3a2, Plekhj1, Sppl2b, Lsm7, Sgta, Pip5k1c, Mfsd12, Nfic, Tle5, Zfp873, Gm4924, Nfyb, Txnrd1, Washc4, Appl2, Polr3b, ENSMUSG00000097309, Cry1, Prdm4, Rtcb, 1810014B01Rik, Hsp90b1, Ttc41, ENSMUSG00000092686,
ENSMUSG00000054027, Gnptab, Chpt1, Ikbip, Apaf1, Slc25a3, Cdk17, Metap2, Fgd6, Vezt, Gm49628, ENSMUSG00000094249, ENSMUSG00000080347, Rlig1, Ccdc59, Mettl25, Ppp1r12a, Csrp2, Gm48851, Glipr1, Tmem19, Thap2, Zfc3h1, Gm31593, Cct2,
Cpm, Slc35e3, Cand1, Irak3, Lemd3, Xpot, Usp15, ENSMUSG00000099088, Gm4129, R3hdm2, Timeless, Coq10a, Cdk2, Pym1, Bloc1s1, Drg1, Patz1, Selenom, Osbp2, Nefh, Rasl10a, Gck, Nudcd3, A730071L15Rik, Ccm2,
Tbrg4, Tns3, Zpbp, Ikzf1, ENSMUSG00000085652, Sertad2, Wdpcp, Mdh1, Gm24917, Fancl, Ccdc88a, Rps27a, Clhc1, Psme4, ENSMUSG00000085772, Ubtd2, Fbxw11, Fgf18, Rars1, Slu7, Ccnjl, Ttc1, Adam19, Gm5431, Cnot6,
Rnf130, Mrnip, Canx, Sec24a, Aff4, Slc22a5, Atox1, G3bp1, Galnt10, Trim17, H2ac25, H2bc26, ENSMUSG00000106175, Mprip, Pemt, Llgl1, Mapk7, Sack1g, Ulk2, Specc1, Adora2b, Zswim7, Ttc19, Ncor1, Trpv2,
Gm27194, Adprm, Sco1, Ntn1, Slc25a35, Pfas, Tmem107, Snord118, Gm12306, Mpdu1, Mir1934, Senp3, Tnfsf13os, Chrnb1, 2810408A11Rik, Neurl4, Ctdnep1, Elp5, ENSMUSG00000105100, Gabarap, Mink1, Camta2, Scimp, Rabep1, C1qbp,
Dhx33, Med31, 4930563E22Rik, Xaf1, Spns2, Spns3, Atp2a3, Haspin, Mir132, Mir212, Rpa1, Smyd4, Rilp, Slc43a2, Pitpna, ENSMUSG00000085088, Ywhae, Dbil5, Gemin4, Nsrp1, Mir423, Phf12, Dhrs13, Dhrs13os, Sarm1,
Poldip2, Vma12, Tmem97, Nlk, Ksr1, ENSMUSG00000084969, Mir193a, Crlf3, Atad5, Psmd11, Cdk5r1, Nle1, Aatf, Myo19, Pigw, Usp32, Rnft1, Vmp1, Ptrh2, Dhx40, Ypel2, Trim37, Gm11491, ENSMUSG00000095969, Mtmr4,
Supt4a, Dynll2, Srsf1, Gm11508, Msi2, C030037D09Rik, Akap1, Gm11512, Kat7, Gm11520, Ngfr, Zfp652os, Phospho1, ENSMUSG00000085578, 4833417C18Rik, ENSMUSG00000078706, Mrpl45, Lasp1, Fbxl20, Cdk12, Stard3, 1700003D09Rik, Psmd3, Gm12359, Casc3,
Krt10, Acly, Kat2a, Stat5b, Tubg2, Rnd2, Arl4d, Etv4, Lsm12, Ubtf, Slc25a39, Gpatch8, Ccdc43, Eftud2, Dnaaf19, Dcakd, Nmt1, Hexim2, Nsf, Arf2, Mapt, Tlk2, ENSMUSG00000099681, Smurf2, ENSMUSG00000099125,
1810010H24Rik, Nol11, Arsg, Slc16a6, Prkar1a, Abca5, Kcnj2, Cog1, Ttyh2, Fads6, Sumo2, Gga3, Mrps7, Smim5, Trim47, Fbf1, Exoc7, Usp36, Timp2, Sgsh, Slc26a11, Rnf213, Cep131, Hgs, Arl16,
Mafg, Aspscr1, Dus1l, Rab10, Kif3c, Dnmt3a, Itsn2, Gm3625, Ubxn2a, Atad2b, Pum2, Smc6, Gen1, Mycn, Rock2, Cimip5, Pdia6, Nol10, ENSMUSG00000114024, Gm49326, Adam17, Gm49586, Ywhaq, Gm4419, Kidins220,
ENSMUSG00000113774, Rsad2, Cmpk2, Dld, Bcap29, Pik3cg, Ccdc71l, Snx13, Zfp277, Strn3, Hectd1, Heatr5a, Arhgap5, Sptssa, Psma6, Nfkbia, Brms1l, Mia2, Klhl28, Togaram1, Prpf39, Nemf, Arf6, ENSMUSG00000052673, Atl1,
Map4k5, Nin, Tmx1, Psma3, Daam1, Jkamp, L3hypdh, Pcnx4, Trmt5, Slc38a6, Cdc50b, Prkch, Snapc1, Zbtb1, Fntb, Churc1, Fut8, ENSMUSG00000112150, Pals1, Pigh, Gm26796, Srsf5, ENSMUSG00000112880, Smoc1, Gm48242,
Psen1, Papln, Acot1, Mideas, Acyp1, Vash1, Angel1, Irf2bpl, Tmed8, Samd15, Slirp, ENSMUSG00000079036, Tshr, Cep128, Spata7, Ptpn21, Zc3h14, Psmc1, Gm48296, Gm48381, Ttc7b, Dglucy, Cpsf2, Ndufb1, Golga5,
Lyset, Moap1, Ubr7, Gon7, Gm28051, Serpina3l-ps, Dicer1, Ccdc85c, Yy1, Gm34220, Dync1h1, Gm35558, Hsp90aa1, Trmt61a, E330035G20Rik, ENSMUSG00000103898, Cdca4, Btbd6, Brf1, 9230104M06Rik, Crip2, Ighv8-4, Esyt2, Gm48079, Cdca7l,
Net1, Pitrm1, Pfkp, Edaradd, Arid4b, Cdk13, Rala, ENSMUSG00000113528, Trim27, Nkapl, Zkscan8, H2ac15, H2bc15, ENSMUSG00000105580, H1f5, Abt1, H2bc7, H2ac7, H4c1, H1f1, Carmil1, BC005537, Acot13, Tdp2, Uqcrfs1,
Gmds, ENSMUSG00000113965, Eci3, Gm40910, Cdyl, Riok1, Cage1, Snrnp48, Pak1ip1, A730081D07Rik, Nedd9, Tmem170b, Ranbp9, Mcur1, Rnf182, Kif13a, Nhlrc1, Fam120a, Secisbp2, Diras2, Sptlc1, Drd1, Thoc3, Faf2, Rab24,
B230219D22Rik, Pcbd2, Macroh2a1, Klhl3, Idnk, Gm48295, Hnrnpk, Rmi1, Ctsl, Cdk20, ENSMUSG00000113696, Zfp708, Rsl1, Zfp456, Gm28041, Fastkd3, Mtrr, Tent4a, Srd5a1, Nsun2, Ndufs6, Mrpl36, Lpcat1, Clptm1l, Slc12a7,
Nkd2, Tppp, Gm15912, Sdha, Ccdc127, Zfp825, Gm49763, Glrx, Arsk, Skic3, Polr3g, Mblac2, Cetn3, ENSMUSG00000097793, Mef2c, ENSMUSG00000089940, Atg10, Ssbp2, Zcchc9, Msh3, Dhfr, Jmy, Arsb, Gm47210, Scamp1,
Gm32351, Wdr41, Zbed3, Iqgap2, Enc1, Ankra2, Utp15, Fcho2, Serf1, ENSMUSG00000097022, Rad17, ENSMUSG00000052293, ENSMUSG00000078941, Cdk7, Ccnb1, Pik3r1, Srek1, Trappc13, Trim23, Shld3, Adamts6, Rgs7bp, Dimt1, Ercc8, Ndufaf2,
Pde4d, Gpbp1, Gm15326, Slc38a9, Mtrex, Dhx29, Ccno, Snx18, Arl15, Mrps30, ENSMUSG00000097411, Paip1, Fhit, Psmd6, ENSMUSG00000114586, Gm47794, Ngly1, Nr1d2, Rtraf, Dnajc9, Mrps16, Ndst2, Ap3m1, Kat6b, Vdac2,
Comtd1, A430057M04Rik, Gm32307, Appl1, Rft1, Bap1, Phf7, Dph3, Oxnad1, ENSMUSG00000115523, Mapk8, Gm49024, Wapl, ENSMUSG00000115007, Gm21010, Gnpnat1, Samd4, Gm49150, Wdhd1, Socs4, Fbxo34, Tmem260, Parp2, Rpph1, Osgep,
Apex1, Mettl17, Zfp219, Gm49086, Or4e2, Traj42, Traj41, Dad1, Abhd4, ENSMUSG00000105501, Mrpl52, Haus4, Cdh24, Gm17606, Homez, Ppp1r3e, Dhrs4, Pck2, Gm49747, Dhrs1, Nop9, Xpo4, Shisa2, Mtmr6, Sacs,
Ebpl, ENSMUSG00000097997, ENSMUSG00000098626, Rnaseh2b, Ctsb, ENSMUSG00000097948, Hmbox1, Ints9, Chmp7, Rhobtb2, Bin3, Ppp3cc, Itm2b, Med4, Lrch1, ENSMUSG00000089733, Slc25a30, Gtf2f2, Gpalpp1, Nufip1, Akap11, Dgkh, Gm19098, Mtrf1, Wbp4,
Elf1, Pibf1, Dis3, Pou4f1, Obi1, Ndfip2, Mir17hg, Gpc5, Dnajc3, Ipo5, Farp1, Clybl, Pcca, Ggact, 4930594M22Rik, Tmtc4, Rimoc1, Gm2093, Oxct1, ENSMUSG00000087221, Rpl37, Prkaa1, ENSMUSG00000114998, Dab2, Rictor,
Nipbl, Nadk2, Il7r, Sub1, Mtmr12, Golph3, 1810049J17Rik, Otulinl, Dap, Cpq, Mtdh, Stk3, Cox6c, Rnf19a, Gm34529, Ubr5, Gm49312, Gm49090, Atp6v1c1, Slc25a32, Dcaf13, Lrp12, Eif3e, Ebag9, Rad21,
Gm26684, Dscc1, 9130401M01Rik, Tmem65, Tyw2, Trib1, Myc, Pvt1, ENSMUSG00000098998, Cyrib, ENSMUSG00000093695, Efr3a, Tmem71, St3gal1, ENSMUSG00000093387, Ago2, Ptk2, Gm49066, ENSMUSG00000099958, Ptp4a3, ENSMUSG00000101132, Gm37042, Top1mt, Grina, Cyc1,
Fbxl6, Slc52a2, Slc39a4, Gpt, Txn2, Ncf4, Card10, Micall1, Pla2g6, Maff, Josd1, Dnal4, Syngr1, Mief1, Gm49512, L3mbtl2, Zc3h7b, Polr3h, Snu13, Gm49488, Ndufa6, Gm20324, Gm29019, Pacsin2, Prr5,
Nup50, Pkdrej, Celsr1, Pim3, Trabd, 1810021B22Rik, Selenoo, Dennd6b, Yaf2, Arid2, Rapgef3, Tmem106c, Asb8, Kansl2, Wnt10b, Prpf40b, Fmnl3, Tmbim6, Smarcd1, Larp4, ENSMUSG00000100084, Dip2b, Atf1, Slc11a2, Gm5475,
Csrnp2, Bin2, Acvrl1, Tamalin, A330009N23Rik, Nr4a1, Atg101, Spryd3, Slc61a1, Espl1, Gm49479, Sp1, Prr13, Pcbp2, Naa60, Gm20695, Adcy9, Cdip1, Sec14l5, Eef2kmt, Pmm2, Tmem186, Usp7, Dexi, Clec16a,
Socs1, Rmi2, Snx29, Parn, Rrn3, Mir484, Nde1, Cep20, Cebpd, Dnm1l, Spag6l, Top3b, Ppm1f, Ypel1, Ccdc116, Ydjc, Rimbp3, Hic2, Gm49573, ENSMUSG00000116777, Dgcr2, Gm20518, Slc25a1, Prodh, Dgcr8,
Comt, Txnrd2, Septin5, Gm49601, Hira, Mrpl40, Yeats2, Dvl3, Gm16618, Alg3, Eef1akmt4, Eef1ece2, Eif4g1, Polr2h, 2510009E07Rik, Eif4a2, Rfc4, ENSMUSG00000116733, C730014E05Rik, St6gal1, Lsg1, Xxylt1, Acap2, Pak2, Rnf168,
Rubcn, Fyttd1, Lmln, Osbpl11, Itgb5, Kpna1, ENSMUSG00000086324, Eaf2, Golgb1, Gm49599, Gpr156, Cox17, ENSMUSG00000095464, Timmdc1, Arhgap31, 4932412D23Rik, Rmp64, Gtpbp8, Atg3, Slc35a5, Abhd10, Plcxd2, Ift57, Cblb, Nxpe3,
Zbtb11, ENSMUSG00000102101, Cmss1, Cpox, Cldnd1, Riox2, Crybg3, Arl6, 4930547E14Rik, Htr1f, Nrip1, Usp25, Cct8, B130034C11Rik, Bach1, Tiam1, Sod1, Scaf4, Mis18a, Eva1c, Cfap298, ENSMUSG00000116607, Synj1, Paxbp1, 4931406G06Rik,
Il10rb, Son, Gart, Donson, Gm10785, 1810053B23Rik, Setd4, Hlcs, Vps26c, Dyrk1a, Psmg1, Brwd1, ENSMUSG00000117289, Hmgn1, Lca5l, Prdm15, C2cd2, ENSMUSG00000116838, 3300005D01Rik, Snx9, Serac1, Gtf2h5, Ccr6, Map3k4, 4732491K20Rik,
Acat2, Wtap, Chd1, Riok2, Gm53028, ENSMUSG00000093429, Zfp54, Zfp983, ENSMUSG00000117070, Zfp760, Pkmyt1, Paqr4, Flywch1, Gm16275, Kctd5, Pdpk1, Tbc1d24, Abca3, Abca17, Rnps1, D330041H03Rik, Jpt2, Clcn7, Lmf1, Antkmt,
Mettl26, Rab40c, Gm16278, Capn15, 1700022N22Rik, Mrpl28, Fam234a, Bnip1, Phf1, Zbtb9, Gm50253, Smim29, ENSMUSG00000116884, Nudt3, Gm49741, Rps10, ENSMUSG00000087387, Gm49804, Pacsin1, Ilrun, Taf11, Anks1, Zfp523, ENSMUSG00000117171, Def6,
Rpl10a, Gm49889, Fkbp5, Lhfpl5, Stk38, Mtch1, Gm26885, Pim1, Cmtr1, Abcg1, ENSMUSG00000118157, Wdr4, Gm50103, Ndufv3, U2af1, Sik1, Brd4, Gm26549, Akap8, Wiz, Zfp763, Hnrnpm, Rab11b, ENSMUSG00000090952, Angptl4,
Kifc1, Gm19412, Rgl2, Rps18, Vps52, Hsd17b8, Slc39a7, Rxrb, Gm20427, Tap2, Gm20496, Agpat1, Atf6b, Nelfe, Skic2, Zbtb12, Lsm2, ENSMUSG00000073415, Vars1, Sapcd1, Ly6g6e, Abhd16a, Bag6, Atp6v1g2, Nfkbil1,
Ddx39b, H2-Q7, Cchcr1, Tcf19, Mdc1, Nrm, Ppp1r18, Abcf1, Trim39, Trim26, Crisp3, Enpp4, Runx2, ENSMUSG00000073394, Supt3, Nfkbie, Slc35b2, Polh, Xpo5, Zfp318, Srf, Cul7, Pex6, Pex39, Ubr2,
Gm20517, Bysl, Med20, Rftn1, Plcl2, Mpnd, Ubxn6, Hdgfl2, Tnfaip8l1, Dpp9, Micos13, Clpp, Alkbh7, Gm46575, Vapa, Twsg1, Ankrd12, Rab12, Zbtb14, Lpin2, Snord92, Dpy30, Spast, Yipf4, Ttc27,
Fez2, Eif2ak2, Gm17315, Hnrnpll, Kcng3, Haao, Zfp36l2, Rhoq, Mcfd2, Msh6, Foxn2, Gm1976, Bambi, Mtpap, Zeb1, ENSMUSG00000063087, ENSMUSG00000103138, Epc1, Mir1893, Gm28529, Wac, ENSMUSG00000117505, Thoc1, Rbbp8, Gm50069,
Rmc1, Npc1, Gm49970, Taf4b, Kctd1, ENSMUSG00000117613, Dsg2, Zfp24, Galnt1, Rmp24, Rprd1a, Tpgs2, AW554918, Sft2d3, Iws1, Map3k2, Gypc, Epb41l4a, Reep5, Sil1, Gm50149, Paip2, Gm50163, Pura, Pcdhgc3,
Gnpda1, Nr3c1, Yipf5, Prelid2, Tcerg1, Ythdc2, Trim36, ENSMUSG00000103616, Ccdc112, Snx24, ENSMUSG00000104521, Smim3, Dctn4, Grpel2, 1500015A07Rik, Ablim3, Adrb2, Pmaip1, Afg3l2, Spire1, Ptpn2, Cep192, 4930549G23Rik, Mc5r, Mbd2,
Elac1, Smad2, Pias2, Slc14a2, Ctdp1, Gm50209, Nfatc1, Gm50424, Zfp516, Ptgr3, Cndp2, 1810055G02Rik, Gm36608, Ndufs8, Ndufv1, Cdk2ap2, Tmem134, Coro1b, ENSMUSG00000097233, ENSMUSG00000093346, ENSMUSG00000117718, Ankrd13d, Rce1, Rbm4b, Rbm14,
Gm21992, B4gat1, Gm50388, ENSMUSG00000118263, Eif1ad, Banf1, Drap1, AI837181, Ccdc85b, Mus81, ENSMUSG00000117966, Cfl1, Snx32, Rela, Kcnk7, Fam89b, Znrd2, Gm50387, Tm7sf2, Atg2a, Men1, Pygm, ENSMUSG00000052188, Rps6ka4, Kcnk4,
Flrt1, Cox8a, Rcor2, Stx5a, Nxf1, Bscl2, Fads3, Fads2, Fads1, Syt7, Lrrc10b, Vps37c, Ms4a1, Mrpl16, Lpxn, Cep78, C130060C02Rik, Gnaq, Vps13a, ENSMUSG00000046388, Rfk, Nmrk1, Zfand5, ENSMUSG00000098739, Tjp2,
Fxn, Foxd4, Dock8, Dmrt2, 2610016A17Rik, ENSMUSG00000092617, Rfx3, Ak3, Plgrkt, Ric1, A930007I19Rik, Ermp1, Sgms1, Minpp1, Gm54639, Gm29863, Gm29946, Rnls, Kif20b, ENSMUSG00000114235, Fgfbp3, A330032B11Rik, Hhex, Gm38345, Cep55,
ENSMUSG00000069554, Fra10ac1, Tbc1d12, Hells, Pdlim1, Sorbs1, Gm16027, Zfp518a, Mir8092, Tm9sf3, Arhgap19, Zdhhc16, Exosc1, Mms19, Ubtd1, Zfyve27, Got1, BC037704, Cutc, Cox15, Dnmbp, Sfxn3, ENSMUSG00000117848, Cuedc2, Slk,
Cfap58, Zdhhc6, Vti1a, Atrnl1, Eno4, ENSMUSG00000043623, Fam204a, Eif3a, Fam171a1, Nmt2, Meig1, Fam107b, Phyh, Sec61a2, ENSMUSG00000085818, Dhtkd1, Upf2, Taf3, ENSMUSG00000103570, Gm13261, Gm37975, Vim, ENSMUSG00000086340, Dnajc1, Cacna1b,
Nsmf, ENSMUSG00000092845, Nrarp, Npdc1, Abca2, Edf1, Bmyc, Camsap1, Pmpca, Entr1, Inpp5e, Surf4, Stkld1, Cacfd1, Adamtsl2, Vav2, Brd3os, Wdr5, Mrps2, Ralgds, Tsc1, Slc27a4, Sptan1, Endog, Spout1,
Kyat1, Dolpp1, Ass1, Fubp3, Abl1, Qrfp, Fibcd1, Ciz1, Bbln, Ptges2, Slc25a25, Gm37169, Eeig1, ENSMUSG00000084908, Rab14, Morn5, Ndufa8, Mrrf, Rbm18, Lhx2, ENSMUSG00000108210, Rpl35, Arpc5l, Scai, Nr4a2,
ENSMUSG00000084938, 4930555B11Rik, Gpd2, ENSMUSG00000054181, Wdsub1, Pdk1, Wipf1, ENSMUSG00000082152, Osbpl6, Plekha3, Cwc22, Ube2e3, Itprid2, Dnajc10, Zdhhc5, Clp1, Timm10, Ssrp1, P2rx3, Ckap5, Dgkz, Prdm11, Alkbh3, Rag2, Traf6,
Ldlrad3, Trim44, Caprin1, Depdc7, Qser1, Prrg4, Eif3m, Rcn1, Dnajc24, ENSMUSG00000074981, Lpcat4, Emc7, Fam98b, Bmf, Gchfr, Ltk, Ehd4, Mapda, Lcmt2, Tubgcp4, Zscan29, Ppip5k1, Pdia3, Catsper2, Serf2,
Mfap1b, Spata5l1, Coxfa4l3, Slc30a4, Shc4, Dtwd1, Fam227b, Usp8, Blvra, Snrnp200, 1810024B03Rik, Stard7, ENSMUSG00000103957, Zfp661, Zc3h8, Gm10762, Chchd5, Slc20a1, Gm56350, Sirpa, Vps16, Pced1a, Mrps26, 4930473A02Rik, Lzts3,
Itpa, Slc4a11, Dnaaf9, Atrn, ENSMUSG00000085566, Cenpb, Pcna, ENSMUSG00000087377, Cds2, Mcm8, Trmt6, Tasp1, Macrod2, Kif16b, Ovol2, ENSMUSG00000084837, Polr3f, Dzank1, Sec23b, Dtd1, Naa20, Ralgapa2, Xrn2, Thbd, Cst7,
Apmap, Acss1, E130215H24Rik, Pygb, Abhd12, Fkbp1a, ENSMUSG00000087433, Psmf1, Srxn1, Csnk2a1, Tbc1d20, Sox12, Bcl2l1, Pofut1, Plagl2, Kif3b, Nol4l, Commd7, Mapre1, Cbfa2t2, Zfp341, ENSMUSG00000097602, Raly, Eif2s2, Trp53inp2,
Cep250, Epb41l1, Dlgap4, 4930405A21Rik, Ndrg3, Rpn2, Mroh8, Blcap, Ralgapb, Actr5, Sack1d, Top1, Plcg1, Mybl2, Oser1, ENSMUSG00000099632, Fitm2, ENSMUSG00000053353, Ttpal, Serinc3, 0610039K10Rik, Dbndd2, Dnttip1, Wfdc3, Acot8,
Zswim3, Ncoa5, Elmo2, Cse1l, Stau1, Gm14291, Slc9a8, ENSMUSG00000085914, Gm20431, Peds1, Cebpb, Pard6b, ENSMUSG00000093752, Zfp64, Gm14250, Zfp217, Mims2, Rae1, Nelfcd, Gm14325, Ppp1r3d, Fam217b, Lsm14b, Mrgbp, Ythdf1,
Ppdpf, Fndc11, Zfp512b, Tcea2, Rgs19, Pex2, Hey1, Mrps28, Zbtb10, Ythdf3, Mtfr1, Hps3, Gyg1, Eif5a2, 1700112D23Rik, Mynn, Sec62, ENSMUSG00000097786, Gpr160, Zfp639, Actl6a, Gm6639, Dcun1d1, ENSMUSG00000085655, Exosc9,
Cetn4, Bbs12, Gm43439, Gm43821, ENSMUSG00000086181, Plk4, Larp1b, Pgrmc2, Gm20402, Ufm1, Commd2, Serp1, Eif2a, ENSMUSG00000106553, Selenot, P2ry1, Miso1, Mlf1, Ppm1l, Nmd3, Plrg1, ENSMUSG00000103261, Mnd1, Fhdc1, Arhgef11,
ENSMUSG00000093230, Prcc, Hdgf, Iqgap3, Cct3, Tsacc, Pmf1, Rit1, Trim46, Adam15, Gm15417, Flad1, Il6ra, Gm42809, Ltap1, Ubap2l, Gm53012, Rab13, Rps27, Snapin, Psmb4, Pi4kb, Zfp687, Gabpb2, Gm16740,
Prune1, Mindy1, Rprd2, Prpf3, Gm26594, Bola1, H2ac20, H3c13, Nudt17, Wars2, Man1a2, Atp1a1, Dennd2c, Trim33, Hipk1, Phtf1, Phtf1os, Magi3, Slc16a1, Ppm1j, Cd53, Slc6a17, Strip1, ENSMUSG00000078604, Ahcyl1,
Gstm1, Ampd2, Gm12524, Atxn7l2, Clcc1, Gclm, Mettl14, Snora24, ENSMUSG00000104960, Camk2d, Tifa, Fam241a, Egf, Rpl34, Gm42997, Cyp2u1, ENSMUSG00000097761, Cisd2, 4930539J05Rik, Ppp3ca, Dnajb14, Eif4e, Mir1956, Stpg2, Kyat3,
Gtf2b, Pkn2, 9530052C20Rik, Gm43646, Znhit6, 2410004B18Rik, Spata1, Rpf1, ENSMUSG00000106515, Fubp1, Dnajb4, Miga1, Usp33, Zzz3, St6galnac3, Rabggtb, ENSMUSG00000065463, Gm43400, Lrrc40, Gm43362, Lyn, Nsmaf, Cfap418, ENSMUSG00000106355, Ccne2,
Dpy19l4, Virma, ENSMUSG00000080663, Osgin2, Wwp1, Fbxl4, Manea, Ankrd6, Gm11934, Zfp292, Dnaja1, Mir207, Smu1, Dcaf12, Dctn3, Vcp, Fancg, Stoml2, ENSMUSG00000096974, Cd72, Ccdc107, Rmrp, ENSMUSG00000087142, Hint2, Glipr2,
Clta, Gne, Pax5, Gm12493, Zbtb5, Dcaf10, Tdrd7, Tmod1, Xpa, Coro2a, Msantd3, Klf4, Lpar1, Ecpas, Ptgr1, Dnajc25, ENSMUSG00000092345, Ptbp3, ENSMUSG00000046145, Pole3, 4933430I17Rik, Whrn, Tnfsf8, Tle1, C630043F03Rik,
Kdm4c, ENSMUSG00000085482, Dmac1, Psip1, Ccdc171, Rraga, Plaa, Mysm1, ENSMUSG00000086251, Tm2d1, ENSMUSG00000088548, Leprot, Pde4b, Usp24, Ttc4, Lrrc42, Ift25, Czib, Cpt2, Scp2, Zyg11a, Zyg11b, Cc2d1b, Gm12743, Btf3l4,
Txndc12, Nrdc, Eps15, Rnf11, Dmrta2, ENSMUSG00000085256, Atpaf1, Faah, Nasp, Tesk2, Mutyh, Toe1, ENSMUSG00000095676, ENSMUSG00000094405, Tmem53, Armh1, St3gal3, Gm12862, ENSMUSG00000086683, AU022252, Ppcs, Zmynd12, Foxj3, Frg2f1, Hivep3,
Scmh1, Exo5, Heyl, Pabpc4, Akirin1, Mycbp, Rragc, Gm12905, Gm12915, Gnl2, Dnali1, Meaf6, Gm12932, 2610028E06Rik, Map7d1, Ago1, Smim12, Phc2, Trim62, Azin2, Yars1, S100pbp, Zbtb8a, Bsdc1, Khdrbs1,
Ptp4a2, Mecr, Srsf4, Ythdf2, Phactr4, Atp5if1, Ppp1r8, Wasf2, Tmem222, Arid1a, Pdik1l, Stmn1, ENSMUSG00000092812, Man1c1, Tmem50a, Clic4, Nipal3, Srsf10, Zfp46, Wnt4, Kif17, Otud3, Akr7a5, Slc66a1, Iffo2,
Arhgef10l, Fbxo42, Cplane2, Zbtb17, ENSMUSG00000048406, Efhd2, Gm29367, Prdm2, Mthfr, Clcn6, Mad2l2, Ubiad1, Tardbp, Dffa, Kif1b, Ube4b, Lzic, Nmnat1, Tmem201, Slc25a33, H6pd, Gpr157, Eno1, Park7, Per3,
Vamp3, Plekhg5, Trp73, Gm20421, Pank4, Nadk, Slc35e2, Ssu72, Tmem240, 1500002C15Rik, Aurkaip1, Ints11, Cptp, Ube2j2, Sdf4, B3galt6, Agrn, Noc2l, Gtpbp10, Crot, ENSMUSG00000099209, Gm37153, Gm15733, Phtf2, Tmem60,
Rint1, Snhg26, Klhl7, Nup42, Cdk5, Fastk, Galnt11, ENSMUSG00000054116, Kmt2c, Cnpy1, Rbm33, Gm42450, Tmem214, Abhd1, Preb, Slc5a6, Atraid, Mrpl33, Gm15615, Ppp1cb, Pisd, Ctbp1, Fam53a, ENSMUSG00000097271, Gm42965,
Letm1, Nicol1, Fam193a, Sh3bp2, Rgs12, Lrpap1, Afap1, Cfap184, Bloc1s4, Gm43701, Man2b2, Wfs1, Wdr1, Zfp518b, Hs3st1, Bod1l, Cpeb2, Fbxl5, Gm43182, Tapt1, Gm42984, Lcorl, Dhx15, 9230114K14Rik, Pi4k2b,
Arap2, Rell1, Tbc1d1, Klf3, ENSMUSG00000106205, Rfc1, Lias, Rpl9, N4bp2, ENSMUSG00000106978, Gm42646, Rhoh, Apbb2, Uchl1, Uchl1os, Bend4, ENSMUSG00000097840, ENSMUSG00000106832, Shisa3, ENSMUSG00000106947, Guf1, ENSMUSG00000107291, Slain2, ENSMUSG00000052154, Kit,
Exoc1, Aasdh, Cenpc1, Ankrd17, Uso1, Scarb2, 2010109A12Rik, Ccni, Ccng2, Cnot6l, Bmp2k, Gm9484, Prdm8, Hnrnpd, Enoph1, Hnrnpdl, Sec31a, Lin54, ENSMUSG00000088742, Cops4, Nkx6-1, 1700016H13Rik, Klhl8, Nudt9, Gm43545,
Lrrc8b, Lrrc8d, Gfi1, ENSMUSG00000090030, Mtf2, Atp5me, ENSMUSG00000118523, Pcgf3, Tmem175, Gak, ENSMUSG00000072762, Gtpbp6, Ankle2, ENSMUSG00000104970, P2rx2, Ddx51, Noc4l, Ep400, Gm15559, Pitpnb, ENSMUSG00000099219, Gm27680, Crybb1, Tfip11, Usp30,
Ung, Gm57857, Mlec, Pxn, Rplp0, Gcn1, Rab35, 1110006O24Rik, Wsb2, Fbxw8, Med13l, Oas1e, Oas1d, Trafd1, Gm42020, Tmem116, Erp29, Mapkapk5, Adam1a, Gm42878, Aldh2, Gm42879, Pheta1, ENSMUSG00000104719, Cux2,
LOC118568726, Ppp1cc, Pptc7, Vps29, Rad9b, Mlxip, Zcchc8, Kntc1, Rsrc2, Denr, Ccdc62, Hip1r, Cdk2ap1, Rflna, Stx2, Nipsnap2, Chchd2, Chchd2l2, Crcp, Rabgef1, Gm6598, Castor2, Gm15627, Eif4h, Stx1a,
Vps37d, Fzd9, Pom121, Gnb2, Irs3, Spacdr, Ppp1r35, Mepce, Lamtor4, Trappc14, 6330418K02Rik, Zfp157, Zfp68, Gm42815, Dnaaf5, ENSMUSG00000086873, Sun1, Get4, Eif3b, Ttyh3, Foxk1, Fscn1, Zfp316, BC030343, Ints15,
Gm42501, Kdelr2, Gm20635, Eif2ak1, Lmtk2, Trrap, Smurf1, Rnf6, Gm15739, 4930573C15Rik, Usp12, ENSMUSG00000104845, D5Ertd605e, Pan3, Slc46a3, Slc7a1, B3glct, Brca2, N4bp2l1, Rfc3, Asns, Rpa3, Umad1, Gm45062, Glcci1,
Coxfa4, Tes, Gm15473, St7, ENSMUSG00000098525, ENSMUSG00000098567, ENSMUSG00000098874, Snd1, Impdh1, Hilpda, Calu, Atp6v1f, Nrf1, Mir182, 1700012C14Rik, Mkln1, Mkln1os, Exoc4, Slc35b4, Wdr91, Trim24, Klrg2, Tbxas1, Hipk2, Kdm7a
